Regulator: ZNRD1 (RNA polymerase I subunit H)
Species: Homo sapiens
Database: RegNetwork

Targets (2):
ABCB1, BCL2
